oxo-acid-lyase activity
Danio rerio, Gene Ontology annotations

Catalysis of the cleavage of a C-C bond by other means than by hydrolysis or oxidation, of a 3-hydroxy acid.

Identifier: GO:0016833
Synonyms: oxo-acid lyase activity; oxoacid lyase activity
Parent terms: is a carbon-carbon lyase activity
Child terms with annotated genes: hydroxymethylglutaryl-CoA lyase activity (1); (R,S)-4-hydroxy-2-oxoglutarate aldolase activity (1); N-acetylneuraminate lyase activity (1); tRNA-4-demethylwyosine synthase activity (1); (4S)-4-hydroxy-2-oxoglutarate aldolase activity (1)
Aspect: molecular function
Evidence codes: IEA electronic annotation

Genes annotated directly (1):
- hmgcll1 (3-hydroxy-3-methylglutaryl-CoA lyase like 1): enables, IEA

Further genes annotated to more specific terms (3):
hoga1, npl, tyw1
